Organism: Homo sapiens
Source: Probes & Drugs

Targets (8):
- HDAC6 (histone deacetylase 6): biochemical pActivity 8.22
- HDAC10 (histone deacetylase 10): biochemical pActivity 6.43
- HDAC3 (histone deacetylase 3): biochemical pActivity 6.73
- NCOR2 (nuclear receptor corepressor 2): biochemical pActivity 6.73
- HDAC11 (histone deacetylase 11): biochemical pActivity 7.12
- HDAC2 (histone deacetylase 2): biochemical pActivity 6.78
- HDAC8 (histone deacetylase 8): biochemical pActivity 6.95
- HDAC1 (histone deacetylase 1): biochemical pActivity 7.2

Compound: PD082450
